Organism: Homo sapiens
Source: ChEA3 tissue library, fibroblast
Content: genes co-expressed with the factor in samples of this tissue

Co-expressed genes (300):
CAPN15, CSNK1G2, TCF3, SCRIB, FSCN1, PNPLA6, NECTIN2, OBSL1, NACC1, NELFB, INTS1, REPIN1, CYBA, TRIM28, RABL6, MEX3D, SLC75A1, LRFN4, EVA1B, FBXL19, PLCB3, SPINDOC, UBALD1, SCAF1, ZNF787,
TRABD, USF2, DGKZ, R3HDM4, TMEM259, MED16, LZTS2, PFKL, POLRMT, VARS1, MTA1, CDC34, SCAP, MZT2B, CROCC, TMUB1, GCN1, EPHB4, MID1IP1, ZNF865, LLGL1, BTBD2, VPS51, PRR12, MIB2,
BCAR1, LEMD2, SLC4A2, BSG, CPSF1, GRK2, AGRN, ITM2C, LPCAT1, TELO2, RBM38, CTXN1, POLD1, SSBP4, PTBP1, NADK, TRAF7, RNF44, FBXW5, GNB2, SLC39A1, ATP13A1, GTPBP6, TTLL12, STK11,
STRN4, TMEM250, PTOV1, CACTIN, NOTCH1, AXIN1, KLF16, IGSF8, STUB1, REXO1, PGAP6, DGCR2, DAPK3, MOGS, DOHH, HCFC1, ZNF205, TSC22D4, PTPA, HSF1, RHOT2, MAP2K2, CORO1B, MBD3, CTBP1,
TTYH3, COL18A1, ATP13A2, ABHD17A, CTDP1, ZBTB12, GRAMD1A, TBC1D16, ZNF358, MBOAT7, PKN1, BOK, RNF126, TMEM129, ATAD3A, LRRC45, SGTA, KIF26A, SDF4, DVL1, BCR, GIPC1, PPP1R14B, CARM1, FBRSL1,
TP53I13, CCDC85B, ZNF444, ANKS6, TRIP6, CCAR2, UPF1, PPP1R26, NOP53, CEP170B, ISOC2, MRPS34, DPP3, ZNF775, RBM42, FAM234A, CTB-50L17.10, PRMT1, ARHGAP45, CENPB, C8orf82, NBEAL2, ZFTRAF1, TEAD2, TSR3,
SMO, MAP7D1, SIX5, MGRN1, SIPA1, UBA1, GJD3, ERF, RBM15B, FKBP8, CPTP, SBNO2, CEP131, TRIR, CBS, ZSCAN10, MRPL4, FASN, GPSM1, SRF, LMF2, ARL6IP4, TMEM240, LONP1, PRCC,
AP2A1, SEMA4C, DBN1, PIGQ, PRKAR1B, ARFGAP1, EMILIN1, SEMA4B, ERBB2, B4GALNT4, TSPAN17, PTPRU, TBL3, RPL8, BAG6, RAVER1, DCAF15, EEF2, SLC2A4RG, TLE5, HOMER3, FAAP100, MMP17, CAPN1, NHSL3,
OPLAH, PLXNB1, MAF1, SREBF2, CDIPT, WDR6, SF3A2, FLII, DDX54, SMG5, AGPAT2, IRF2BP1, HMG20B, PRX, TNIP2, KCTD17, CBARP, NAT14, PDCD11, ESRRA, MED25, SYDE1, INF2, SRC, RPS6KA4,
GPS1, EIF3G, MAN2B1, B3GALT6, PBX2, SRSF9, TKT, ILRUN, GATAD2A, PPP6R1, PTDSS2, SH3GLB2, MAP1S, PTPRS, EHMT2, CDC42EP5, TENT5B, NPDC1, RPL18, SCYL1, TAB1, RCOR2, XAB2, PWWP2B, PPP1R12C,
CASKIN2, SELENOO, PELP1, COL9A3, STK25, PCNX3, TAF6, LY6E, RFNG, ARHGEF10L, NCLN, SOX12, H1-10, PDZD4, UBTD1, SLC38A10, ZNF598, CLUH, LRP5, KLHDC3, MEGF8, SLC6A8, LAMA5, AC012314.1, AC012314.2,
AC012314.3, AC012314.4, AC012314.5, AC012314.6, PLXNA1, MAZ, UBXN6, SMARCB1, DEAF1, CHMP1A, ZNF282, PRXL2B, ARVCF, FPGS, DAB2IP, PLXND1, SH3BP1, ATXN7L3, DGKQ, SLC45A3, ARHGAP4, SLC25A29, NHERF1, STARD3, HIRA

Transcription factor: NR2F6 (nuclear receptor subfamily 2 group F member 6)
